Organism: Mus musculus
Source: DoRothEA, low-confidence levels D and E
Confidence scale: A (highest, curated) to E (lowest, predicted from motifs or co-expression)

Confidence E, positive mode of regulation (364):
Bbs1, Rsl1, Ino80e, Cmtr2, Arhgef11, Qtgal, Prr14l, Lrrk1, Psmg4, Defb13, Ankrd52, Vps53, Wnk1, Mks1, Serpinb9c, Dffb, Ermp1, Plekha5, Zfp874b, Med23, Brd10, Ptx4, Cpsf7, Mkrn2os, Sdf2l1,
Bfar, Wdr73, Pask, Rbbp9, Tas2r108, Cfap44, Nr2c2, Tas2r105, Drosha, Igsf21, Setdb1, Zfp420, Iba57, Klrb1b, Hdac6, Qrich2, Ift80, Bnc2, Osgep, Ncbp3, Prelid3a, Serpinb9h, Slc23a3, Spata46, Serpinb9,
Rad50, Ldah, Ccdc116, Fam107b, Rgs12, Irx4, Cga, Pcdhgc4, Mcm3ap, Uty, Fancc, Or51b4, Ltb4r2, Fbxw10, Slc35d1, Epb41l3, Wipi2, Atf7ip2, Rbm12b1, Zfp874a, Cyb5rl, Tssk4, Cad, Rnf207, Marchf11,
Eif2ak1, Stag3, Asb16, Serpinb9b, Cd320, Wdr27, Lipi, Slc60a2b, Cyb561a3, Rgs17, C330018D20Rik, Aars2, Nme6, Pomt2, Anapc5, Trmt13, Wdr11, Cept1, Add1, Sult1b1, Pan2, Pparg, Sugp2, Atf6b, Zfp58,
Stat6, Dmap1, Fam234b, Dmxl2, Asb11, Zfp169, Slc5a9, Zfp72, Zfp384, Dnajc9, Galns, Scrib, Tmco6, Zfy2, Vps50, Edc3, Litaf, Tmem79, Cog4, Tas2r107, Tuba3a, Zfp317, Clec4d, Rexo1, Pstk,
Dnmt3a, Med15, Washc1, Smarcc2, Ube4b, Bcs1l, Tmem218, Arhgef18, Ptcd2, Nsd2, Zfp605, Itgae, Eri2, Gjb6, Zfy1, Zfp78, Klrb1f, Polr2j, Prox2, Exoc7, Tent4a, Pi4ka, Crmp1, 4933427D14Rik, Fcsk,
Klrb1, Klrb1a, Raf1, Slco1b2, Mettl3, Serpinb9d, Trim75, Zfp429, Dctn6, Rnasel, Mak, Ccdc142, Serpinb9f, Ndor1, Tas2r114, Nudt13, Srrm2, Tnrc18, Cep250, Pla2g4b, Tfap2a, Mug1, C2cd3, Or7c70, Slc13a4,
Mtx3, Zfp62, Slco1a5, Mid1, Mab21l3, Kdm4c, Gh, Nav2, Fcer2a, Trrap, Alg12, Tas2r106, Rnf214, Fkbp15, Kank1, Myh8, Mpv17l, Hemk1, Tceanc2, Spns1, Dnase1, Frmd4a, Mllt10, Srebf1, Xylb,
Amer1, Stim1, Klhl12, Rs1, Klrb1c, Slc12a9, Nme4, Vmac, Angptl6, Spdye4b, Zfp456, Tbc1d9b, Pcgf3, Slx4, Nsd1, Vwf, Zfp455, Zfp397, Ranbp9, Smg7, Cenpv, Rpgrip1, Jrk, Smarcad1, Slc36a1,
Recql5, Trim6, Apex1, Szt2, Tmem212, Ddx17, Mphosph9, Klrk1, Gabpb2, Ogfod2, Ints3, Itfg2, Adarb2, Slc15a5, Sh3kbp1, Tshb, Ganc, Acad10, Arhgef10l, Hectd4, Pip4k2b, Dhrs7c, Nbeal2, Focad, Kat14,
Meiob, Clec7a, Myo15a, Abcc9, Trim66, Aicda, Cul9, Ankfy1, Lmo1, Pcm1, Fshb, Atg7, Tubgcp6, Zfp708, Mzf1, Rad51ap2, Atm, Pou1f1, Sdha, Tbc1d5, Zfp646, Snx15, Bzw2, Rabl2, Sergef,
Setd4, Serpinb9g, C3ar1, Lpcat3, Sostdc1, Gper1, Acad12, Dyrk4, Tmem221, Or10a4, Acsf3, Tmem260, Vcf2, Elp1, Btbd10, Mthfr, Or4k2, Hdac9, Sorcs2, Glod4, Pus7l, Samd15, Comp, Zfp518a, Macrod2,
Zscan10, Usp19, Fan1, Tgif1, Tas2r136, Rpap1, Upf2, Abcc5, Cep41, Nudt6, Tas2r120, Myo15b, Acer2, Ubtf, Mpdz, Slco1a6, Slx4ip, Acin1, Vps52, Zfp341, Rnf213, Rbm4b, Nfatc2ip, Rbm12b2, Zxdc,
Slc60a2c, Zfp612, Tsc2, Tmem184a, Slco1a1, Spdye4a, Tmem236, Ubn2, Slco1a4, Zfp273, Stk11ip, Ube3b, Pdyn, Zfp85, Lonp2, Elac2, Rbmy, Abcc10, Zfp493, Zfp3, Zfp974, Stk36, Abcb8, Zfp87, Arf2,
Slc60a2a, Rftn1, Spg11, Tas2r104, Prl, Cenpb, Serpinb9e, Tbl1x, Cfap61, Rpap2, Thtpa, Eif4g3, Rbfox1, Mug2

Transcription factor: Lhx4 (LIM homeobox protein 4)
